# glycine biosynthesis from glyoxylate

Organism: Saccharomyces cerevisiae
Source: YeastCyc, ConsensusPathDB

Genes (1):
- AGX1 (alanine--glyoxylate transaminase)
